Disease: sick sinus syndrome 4
Species: Homo sapiens
Database: GenCC gene-disease validity submissions
Identifier: MONDO:0859173

Genes (1):
- GNB2 (G protein subunit beta 2): limited (unknown, Labcorp Genetics (formerly Invitae)) PMID:28219978
